# mmu-miR-99b-5p

Organism: Mus musculus
Source: RegNetwork

Targets (84):
- 4930517O19Rik (RIKEN cDNA 4930517O19 gene)
- Abhd18 (abhydrolase domain containing 18)
- Adcy1 (adenylate cyclase 1)
- Ap1ar (adaptor-related protein complex 1 associated regulatory protein)
- App (amyloid beta precursor protein)
- Ascc3 (activating signal cointegrator 1 complex subunit 3)
- Baz2a (bromodomain adjacent to zinc finger domain, 2A)
- Brat1 (BRCA1-associated ATM activator 1)
- Bsdc1 (BSD domain containing 1)
- Ccdc32 (coiled-coil domain containing 32)
- Cd40lg (CD40 ligand)
- Cdk7 (cyclin dependent kinase 7)
- Cep85 (centrosomal protein 85)
- Cisd1 (CDGSH iron sulfur domain 1)
- Ctdspl (CTD small phosphatase like)
- Ctsc (cathepsin C)
- Cxcl3 (C-X-C motif chemokine ligand 3)
- Cyp26b1 (cytochrome P450, family 26, subfamily b, polypeptide 1)
- Dcaf10 (DDB1 and CUL4 associated factor 10)
- Ddhd2 (DDHD domain containing 2)
- Dolpp1 (dolichyl pyrophosphate phosphatase 1)
- Eddm3b (epididymal protein 3B)
- Elfn1 (leucine rich repeat and fibronectin type III, extracellular 1)
- Epdr1 (ependymin related 1)
- Etv3 (ets variant 3)
- Fcrl1 (Fc receptor-like 1)
- Fgfr3 (fibroblast growth factor receptor 3)
- Fmod (fibromodulin)
- Fzd5 (frizzled class receptor 5)
- Fzd8 (frizzled class receptor 8)
- Grhl1 (grainyhead like transcription factor 1)
- Gria4 (glutamate receptor, ionotropic, AMPA4 (alpha 4))
- Hes5 (hes family bHLH transcription factor 5)
- Hoxa1 (homeobox A1)
- Hs3st2 (heparan sulfate (glucosamine) 3-O-sulfotransferase 2)
- Hs3st3b1 (heparan sulfate (glucosamine) 3-O-sulfotransferase 3B1)
- Hsp90b1 (heat shock protein 90, beta (Grp94), member 1)
- Igf1r (insulin-like growth factor I receptor)
- Impdh1 (inosine monophosphate dehydrogenase 1)
- Insm1 (insulinoma-associated 1)
- Itga3 (integrin alpha 3)
- Kbtbd8 (kelch repeat and BTB (POZ) domain containing 8)
- Krt10 (keratin 10)
- Ky (kyphoscoliosis peptidase)
- Lrrc41 (leucine rich repeat containing 41)
- Map2k6 (mitogen-activated protein kinase kinase 6)
- Mbnl1 (muscleblind like splicing regulator 1)
- Mtmr3 (myotubularin related protein 3)
- Mtor (mechanistic target of rapamycin kinase)
- Nckap5l (NCK-associated protein 5-like)
- Nox4 (NADPH oxidase 4)
- Nup58 (nucleoporin 58)
- Pak1 (p21 (RAC1) activated kinase 1)
- Pde2a (phosphodiesterase 2A, cGMP-stimulated)
- Plagl2 (pleiomorphic adenoma gene-like 2)
- Ppfia3 (protein tyrosine phosphatase, receptor type, f polypeptide (PTPRF), interacting protein (liprin), alpha 3)
- Prox1 (prospero homeobox 1)
- Ptpn11 (protein tyrosine phosphatase, non-receptor type 11)
- Ptpro (protein tyrosine phosphatase receptor type O)
- Rasl11b (RAS-like, family 11, member B)
- Raver2 (ribonucleoprotein, PTB-binding 2)
- Rbbp5 (retinoblastoma binding protein 5, histone lysine methyltransferase complex subunit)
- Scpep1 (serine carboxypeptidase 1)
- Sfxn3 (sideroflexin 3)
- Shc4 (SHC (Src homology 2 domain containing) family, member 4)
- Shisal2b (shisa like 2B)
- Sim1 (single-minded family bHLH transcription factor 1)
- Smad7 (SMAD family member 7)
- Smarca5 (SNF2 related chromatin remodeling ATPase 5)
- Spty2d1 (SPT2 chromatin protein domain containing 1)
- Sucla2 (succinate-Coenzyme A ligase, ADP-forming, beta subunit)
- Taok1 (TAO kinase 1)
- Tet3 (tet methylcytosine dioxygenase 3)
- Tlcd5 (TLC domain containing 5)
- Tnf (tumor necrosis factor)
- Trib1 (tribbles pseudokinase 1)
- Trib2 (tribbles pseudokinase 2)
- Ttc28 (tetratricopeptide repeat domain 28)
- Ttc39a (tetratricopeptide repeat domain 39A)
- Ust (uronyl-2-sulfotransferase)
- Vps37c (vacuolar protein sorting 37C)
- Zbtb7a (zinc finger and BTB domain containing 7a)
- Zfp827 (zinc finger protein 827)
- Zzef1 (zinc finger, ZZ-type with EF hand domain 1)
